Cntn4
Rattus norvegicus, miEAA, miRTarBase mature

microRNAs (4):
- rno-miR-223-3p
- rno-miR-218a-5p
- rno-miR-409a-3p
- rno-miR-290
